Organism: Drosophila melanogaster
Source: Gene Ontology annotations
Aspect: biological process
Evidence codes: IGI genetic interaction

Genes annotated directly (1):
- alph (alphabet): involved in, IGI with lic PMID:19064708

Further genes annotated to more specific terms (2):
Gadd45 Dhx15

GO term: regulation of p38MAPK cascade
Any process that modulates the frequency, rate or extent of p38MAPK cascade.
Identifier: GO:1900744
Synonyms: regulation of p38 cascade; regulation of p38 MAPK cascade
Parent terms: is a regulation of MAPK cascade
Regulates: regulates p38MAPK cascade
Child terms with annotated genes: positive regulation of p38MAPK cascade (2)
